negative regulation of angiogenesis
Homo sapiens, Gene Ontology annotations

Any process that stops, prevents, or reduces the frequency, rate or extent of angiogenesis.

Identifier: GO:0016525
Synonyms: down regulation of angiogenesis; down-regulation of angiogenesis; downregulation of angiogenesis
Parent terms: is a regulation of angiogenesis; is a negative regulation of blood vessel morphogenesis
Regulates: negatively regulates angiogenesis
Child terms with annotated genes: negative regulation of vascular wound healing (7); negative regulation of sprouting angiogenesis (29); negative regulation of blood vessel branching (1)
Aspect: biological process
Evidence codes: IBA biological aspect of ancestor; IC inferred by curator; IDA direct assay; IEA electronic annotation; IEP expression pattern; IGI genetic interaction; IMP mutant phenotype; ISS sequence or structural similarity; NAS non-traceable author statement; TAS traceable author statement

Genes annotated directly (114):
- ADAMTS1 (ADAM metallopeptidase with thrombospondin type 1 motif 1): acts upstream of or within, IDA PMID:10438512
- ADGRB1 (adhesion G protein-coupled receptor B1): involved in, IDA PMID:15782143; IDA PMID:19176395; IDA PMID:22330140; IEA
- AGO1 (argonaute RISC component 1): involved in, IMP (occurs in endothelial cell of umbilical vein) PMID:23426184
- AMOT (angiomotin): acts upstream of or within, IDA PMID:11257124
- ANGPT4 (angiopoietin 4): involved in, IDA PMID:16790085
- APOH (apolipoprotein H): involved in, IDA PMID:17872974
- ATF2 (activating transcription factor 2): involved in, IMP (occurs in blood vessel endothelial cell) PMID:28977001
- ATP2B4 (ATPase plasma membrane Ca2+ transporting 4): involved in, IDA (occurs in endothelial cell of umbilical vein) PMID:25147342; IEA
- CCN6 (cellular communication network factor 6): acts upstream of or within, IDA PMID:12082632
- CD160 (CD160 molecule): involved in, IDA PMID:16809620
- CD36 (CD36 molecule (CD36 blood group)): involved in, IDA PMID:23896411; IEA
- CLDN5 (claudin 5): involved in, IMP (occurs in retinal blood vessel endothelial cell) PMID:25323998
- CNMD (chondromodulin): involved in, IDA PMID:16980969; IBA; IEA
- COL4A2 (collagen type IV alpha 2 chain): involved in, IDA PMID:10625665
- COL4A3 (collagen type IV alpha 3 chain): involved in, IDA PMID:10766752; IDA PMID:12682293; IEA
- CTNNB1 (catenin beta 1): involved in, ISS (part of cellular response to resveratrol); IEA
- CXCL10 (C-X-C motif chemokine ligand 10): involved in, IDA PMID:7540647; IEA
- CXCR3 (C-X-C motif chemokine receptor 3): involved in, IDA PMID:12782716
- DAB2IP (DAB2 interacting protein): involved in, IDA PMID:19033661; IEA
- DCN (decorin): acts upstream of or within, IDA PMID:23978385
- ECSCR (endothelial cell surface expressed chemotaxis and apoptosis regulator): acts upstream of or within, IMP PMID:19416853 | involved in, IBA
- EFNA3 (ephrin A3): involved in, IDA (occurs in endothelial cell of umbilical vein) PMID:18417479
- EMILIN1 (elastin microfibril interfacer 1): involved in, ISS (occurs in aortic valve leaflet; part of aortic valve morphogenesis); IEA
- FASLG (Fas ligand): involved in, IDA PMID:18835034
- FOXJ2 (forkhead box J2): involved in, IMP (occurs in embryonic blood vessel endothelial progenitor cell) PMID:24792364
- FOXO4 (forkhead box O4): involved in, IDA PMID:12761217
- GDF2 (growth differentiation factor 2): involved in, TAS PMID:20406889
- GHRL (ghrelin and obestatin prepropeptide): involved in, NAS PMID:15572208
- GTF2I (general transcription factor IIi): acts upstream of or within, IDA PMID:19242469
- HGS (hepatocyte growth factor-regulated tyrosine kinase substrate): involved in, IMP (occurs in brain microvascular endothelial cell) PMID:18977327
- HHEX (hematopoietically expressed homeobox): involved in, ISS PMID:15016828
- HLA-G (major histocompatibility complex, class I, G): involved in, IDA PMID:16809620
- HOXA5 (homeobox A5): involved in, IMP PMID:17957028; IMP (occurs in aortic endothelial cell) PMID:23136161
- HRG (histidine rich glycoprotein): involved in, IDA PMID:14744774; IDA PMID:16436387; IDA PMID:16489009; IDA PMID:19903770; 1 more
- HSPG2 (heparan sulfate proteoglycan 2): involved in, TAS (occurs in endothelial cell) PMID:21126803
- IL17F (interleukin 17F): involved in, IDA PMID:11591732
- ISM1 (isthmin 1): involved in, IBA
- KLF4 (KLF transcription factor 4): involved in, IDA (occurs in endothelial cell of umbilical vein) PMID:23867820
- KLK3 (kallikrein related peptidase 3): involved in, NAS PMID:10675891
- KRIT1 (KRIT1 ankyrin repeat containing): involved in, IMP PMID:20616044; IBA; IEA
- MECP2 (methyl-CpG binding protein 2): involved in, IMP (occurs in endothelial cell of umbilical vein) PMID:23960241
- MINAR1 (membrane integral NOTCH2 associated receptor 1): involved in, IMP PMID:29329397
- MIR106B (microRNA 106b): involved in, IDA (occurs in blood vessel endothelial cell) PMID:26956882
- MIR10A (microRNA 10a): involved in, ISS
- MIR125A (microRNA 125a): involved in, IMP (occurs in endothelial cell of umbilical vein) PMID:25116893
- MIR125B1 (microRNA 125b-1): involved in, IDA (occurs in endothelial cell of umbilical vein) PMID:22391569
- MIR137 (microRNA 137): involved in, IDA PMID:24927112
- MIR143 (microRNA 143): involved in, IDA (occurs in endothelial cell of umbilical vein) PMID:25801897
- MIR145 (microRNA 145): involved in, IDA (occurs in endothelial cell of umbilical vein) PMID:25801897
- MIR146A (microRNA 146a): involved in, IMP (occurs in endothelial cell of umbilical vein) PMID:23619365
- MIR15A (microRNA 15a): involved in, IDA PMID:23233752; IMP (occurs in endothelial cell of umbilical vein) PMID:23867820
- MIR15B (microRNA 15b): involved in, IDA (occurs in endothelial cell of umbilical vein) PMID:27208409; ISS
- MIR16-1 (microRNA 16-1): involved in, IDA PMID:21885851; IDA PMID:23233752
- MIR185 (microRNA 185): involved in, IDA (occurs in microvascular endothelial cell) PMID:26694763
- MIR193A (microRNA 193a): involved in, ISS (occurs in microvascular endothelial cell; occurs in myocardium)
- MIR199B (microRNA 199b): involved in, IDA (occurs in vein endothelial cell) PMID:32082362
- MIR200B (microRNA 200b): involved in, IDA (occurs in microvascular endothelial cell) PMID:21081489
- MIR205 (microRNA 205): acts upstream of, IMP (occurs in endothelial cell) PMID:23800974
- MIR20B (microRNA 20b): involved in, IDA (occurs in endothelial cell of umbilical vein) PMID:24048733
- MIR21 (microRNA 21): involved in, IC PMID:21347332; ISS (part of cellular response to resveratrol)
- MIR212 (microRNA 212): involved in, IDA (occurs in endothelial cell of umbilical vein; part of transforming growth factor beta receptor signaling pathway) PMID:25217442
- MIR214 (microRNA 214): involved in, IDA PMID:25656649; ISS (part of cellular response to stress)
- MIR217 (microRNA 217): involved in, IDA (occurs in blood vessel endothelial cell) PMID:19786632
- MIR222 (microRNA 222): involved in, IDA PMID:20489169
- MIR24-1 (microRNA 24-1): acts upstream of, IDA PMID:21788589 | involved in, IDA (occurs in microvascular endothelial cell) PMID:23774796
- MIR29A (microRNA 29a): involved in, IDA (occurs in endothelial cell of umbilical vein) PMID:28637396
- MIR29C (microRNA 29c): involved in, IDA (occurs in endothelial cell of umbilical vein) PMID:26175848
- MIR30B (microRNA 30b): involved in, IDA (occurs in blood vessel endothelial cell) PMID:28977001
- MIR34A (microRNA 34a): involved in, IDA (occurs in adult endothelial progenitor cell) PMID:20424141; IDA (occurs in endothelial cell of umbilical vein) PMID:24048733
- MIR361 (microRNA 361): involved in, IMP (occurs in blood vessel endothelial cell) PMID:25203061
- MIR424 (microRNA 424): involved in, IGI with RNAcentral:URS00000F6E49_9606 (part of inflammatory response; occurs in blood vessel endothelial cell) PMID:28566713
- MIR492 (microRNA 492): involved in, IDA (occurs in endothelial cell of umbilical vein) PMID:23802567
- MIR503 (microRNA 503): involved in, IGI with RNAcentral:URS00000F0F49_9606 (part of inflammatory response; occurs in blood vessel endothelial cell) PMID:28566713
- MIR505 (microRNA 505): involved in, IDA (occurs in endothelial cell of umbilical vein; occurs in brain microvascular endothelial cell) PMID:25449503
- MIR640 (microRNA 640): involved in, IDA (part of cellular response to hydrogen sulfide) PMID:26879375
- MIR885 (microRNA 885): acts upstream of, IGI with BMPR1A (occurs in microvascular endothelial cell) PMID:24882581
- MIR92A1 (microRNA 92a-1): involved in, ISS (occurs in heart)
- MIR939 (microRNA 939): involved in, IDA (occurs in endothelial cell of umbilical vein) PMID:28115160
- NAXE (NAD(P)HX epimerase): involved in, IMP PMID:23719382
- NPPB (natriuretic peptide B): involved in, TAS PMID:14737067
- NPR1 (natriuretic peptide receptor 1): involved in, TAS PMID:14737067
- PDE3B (phosphodiesterase 3B): involved in, IMP PMID:21393242
- PF4 (platelet factor 4): involved in, IDA PMID:1688470
- PGK1 (phosphoglycerate kinase 1): involved in, IMP (part of plasminogen activation) PMID:11130727
- PML (PML nuclear body scaffold): involved in, IMP PMID:16915281; IEA
- PPARG (peroxisome proliferator activated receptor gamma): involved in, IDA (occurs in blood vessel endothelial cell; part of inflammatory response) PMID:28566713
- PRL (prolactin): involved in, NAS PMID:23619365
- PTPN6 (protein tyrosine phosphatase non-receptor type 6): involved in, IDA PMID:23896411
- PTPRM (protein tyrosine phosphatase receptor type M): involved in, IMP PMID:18566238
- QKI (QKI, KH domain containing RNA binding): involved in, IDA PMID:32732889
- RELA (RELA proto-oncogene, NF-kB subunit): involved in, IMP (part of prolactin signaling pathway; occurs in endothelial cell of umbilical vein) PMID:23619365
- RGCC (regulator of cell cycle): involved in, IDA PMID:19652095
- ROCK1 (Rho associated coiled-coil containing protein kinase 1): involved in, IMP PMID:19181962; IEA
- ROCK2 (Rho associated coiled-coil containing protein kinase 2): involved in, IMP PMID:19181962; IEA
- SARS1 (seryl-tRNA synthetase 1): involved in, IMP PMID:24940000
- SEMA6A (semaphorin 6A): involved in, IGI with RNAcentral:URS000059311D_9606 (occurs in mononuclear cell of bone marrow) PMID:24177325
- SERPINF1 (serpin family F member 1): involved in, IDA PMID:11562499; IEA; IBA
- SHC1 (SHC adaptor protein 1): involved in, IGI with RNAcentral:URS000059311D_9606 (occurs in mononuclear cell of bone marrow) PMID:24177325
- SPARC (secreted protein acidic and cysteine rich): involved in, IDA PMID:12867428
- SPINK5 (serine peptidase inhibitor Kazal type 5): involved in, TAS PMID:15680911
- SPRED1 (sprouty related EVH1 domain containing 1): involved in, IMP (occurs in aortic endothelial cell) PMID:23136161; IEA
- SPRY2 (sprouty RTK signaling antagonist 2): involved in, IMP (occurs in mononuclear cell of bone marrow) PMID:24177325
- STAB1 (stabilin 1): involved in, IMP PMID:12077138
- STAT1 (signal transducer and activator of transcription 1): involved in, IMP PMID:16585190
- SULF1 (sulfatase 1): involved in, IDA PMID:16778174
- SYNJ2BP (synaptojanin 2 binding protein): involved in, IMP PMID:24025447
- TEK (TEK receptor tyrosine kinase): involved in, IMP PMID:18425120
- TGFB2 (transforming growth factor beta 2): involved in, IDA (occurs in endothelial cell of umbilical vein) PMID:25217442; IDA (occurs in blood vessel endothelial cell) PMID:28977001
- THBS1 (thrombospondin 1): acts upstream of or within, IDA PMID:16150726 | involved in, IDA PMID:10613822; IDA PMID:17596205; IDA PMID:17996481; IDA PMID:18726995; 4 more
- THBS2 (thrombospondin 2): involved in, IDA PMID:20714802; IBA; IEA
- THBS4 (thrombospondin 4): involved in, IEP PMID:18802666
- TNMD (tenomodulin): involved in, IBA
- VASH1 (vasohibin 1): acts upstream of or within, IGI with UniProtKB:Q00731 PMID:20133819 | involved in, IDA PMID:15467828
- YJEFN3 (YjeF N-terminal domain containing 3): involved in, ISS

Genes annotated directly: involved in, ISS; IEA (4):
- ALOX5 (arachidonate 5-lipoxygenase)
- CCR2 (C-C motif chemokine receptor 2)
- FOXC1 (forkhead box C1)
- SEMA3E (semaphorin 3E)

Genes annotated directly: involved in, IEA (8):
- ADGRB2 (adhesion G protein-coupled receptor B2)
- SEMA4A (semaphorin 4A)
- FYN (FYN proto-oncogene, Src family tyrosine kinase)
- FBLN5 (fibulin 5)
- ADGRB3 (adhesion G protein-coupled receptor B3)
- ABCC8 (ATP binding cassette subfamily C member 8)
- GADD45A (growth arrest and DNA damage inducible alpha)
- PLK2 (polo like kinase 2)

Further genes annotated to more specific terms (28):
- ADAMTS9 (ADAM metallopeptidase with thrombospondin type 1 motif 9)
- CREB3L1 (cAMP responsive element binding protein 3 like 1)
- CTNND1 (catenin delta 1)
- E2F2 (E2F transcription factor 2)
- EPN1 (epsin 1)
- EPN2 (epsin 2)
- KLF2 (KLF transcription factor 2)
- MIR1298 (microRNA 1298)
- MIR138-1 (microRNA 138-1)
- MIR17 (microRNA 17)
- MIR18A (microRNA 18a)
- MIR19A (microRNA 19a)
- MIR20A (microRNA 20a)
- MIR221 (microRNA 221)
- MIR30C1 (microRNA 30c-1)
- MIR30E (microRNA 30e)
- MIR329-1 (microRNA 329-1)
- MIR34B (microRNA 34b)
- MIR34C (microRNA 34c)
- MIR375 (microRNA 375)
- MIR377 (microRNA 377)
- MIR487B (microRNA 487b)
- MIR495 (microRNA 495)
- PIK3CB (phosphatidylinositol-4,5-bisphosphate 3-kinase catalytic subunit beta)
- SERPINE1 (serpin family E member 1)
- SLC12A2 (solute carrier family 12 member 2)
- TNF (tumor necrosis factor)
- ZNF354C (zinc finger protein 354C)
